18271932-GeneList
Homo sapiens, Harmonizome dataset GeneSigDB Published Gene Signatures

Study: PMID:18271932
Link: http://genesigdb.org/genesigdb/signaturedetail.jsp?signatureId=18271932-GeneList
Set type: PubMedID
Association: gene-PubMedID associations by PubMedID of publication reporting gene signature
Measurement: association by data aggregation

Genes (32):
- CENPF (centromere protein F)
- PTTG1 (PTTG1 regulator of sister chromatid separation, securin)
- PKMYT1 (protein kinase, membrane associated tyrosine/threonine 1)
- FANCI (FA complementation group I)
- RPS27L (ribosomal protein S27 like)
- TICRR (TOPBP1 interacting checkpoint and replication regulator)
- BCL11A (BCL11 transcription factor A)
- MUTYH (mutY DNA glycosylase)
- STMN1 (stathmin 1)
- MINDY1 (MINDY lysine 48 deubiquitinase 1)
- CDC45 (cell division cycle 45)
- CDCA8 (cell division cycle associated 8)
- BIRC5 (baculoviral IAP repeat containing 5)
- CCNB2 (cyclin B2)
- PLK1 (polo like kinase 1)
- PTP4A2 (protein tyrosine phosphatase 4A2)
- KIF2C (kinesin family member 2C)
- LIN9 (lin-9 DREAM MuvB core complex component)
- ASPM (assembly factor for spindle microtubules)
- UBE2T (ubiquitin conjugating enzyme E2 T)
- UBE2C (ubiquitin conjugating enzyme E2 C)
- HEXIM1 (HEXIM P-TEFb complex subunit 1)
- MKNK2 (MAPK interacting serine/threonine kinase 2)
- CEP55 (centrosomal protein 55)
- TMEM25 (transmembrane protein 25)
- CENPE (centromere protein E)
- SULF2 (sulfatase 2)
- MAPRE1 (microtubule associated protein RP/EB family member 1)
- RILPL2 (Rab interacting lysosomal protein like 2)
- C3orf18 (chromosome 3 open reading frame 18)
- PRC1 (protein regulator of cytokinesis 1)
- KIF23 (kinesin family member 23)
